Organism: Schizosaccharomyces pombe
Source: Gene Ontology annotations
Aspect: biological process
Evidence codes: EXP inferred from experiment

Genes annotated directly (1):
- dis1 (TOG/XMAP215 microtubule plus end tracking polymerase Dis1): involved in, EXP PMID:36435910

Further genes annotated to more specific terms (11):
- spc24 (protein Spc24)
- klp5 (kinesin-8 family plus-end directed microtubule motor Klp5)
- klp6 (kinesin-8 family plus-end directed microtubule motor Klp6)
- klp2 (kinesin-14 family minus-end directed microtubule motor Klp2)
- plo1 (Polo kinase Plo1)
- ndc80 (protein Ndc80)
- nuf2 (protein Nuf2)
- alp7 (kinetochore-associated protein Alp7)
- alp14 (microtubule polymerase alp14)
- cdc2 (cyclin-dependent protein kinase Cdk1/Cdc2)
- spc25 (Ndc80 complex subunit Spc25)

GO term: chromosome movement towards spindle pole
The directed movement of chromosomes in the center of the spindle towards the spindle poles, mediated by the shortening of microtubules attached to the chromosomes.
Identifier: GO:0051305
Synonyms: chromosome migration to spindle pole; chromosome movement to spindle pole
Parent terms: is a microtubule-based movement; is a cell cycle process; is a chromosome localization; part of nuclear chromosome segregation
Child terms with annotated genes: mitotic chromosome movement towards spindle pole (3); meiotic chromosome movement towards spindle pole (10)
